Frigidity
Homo sapiens, DisGeNET, curated associations

UMLS: C0016722
Class: Mental or Behavioral Dysfunction

Associated genes (6):
- CYP2D6 (cytochrome P450 family 2 subfamily D member 6 (gene/pseudogene)): score 0.30; CTD; 2 papers
- CYP17A1 (cytochrome P450 family 17 subfamily A member 1): score 0.30; CTD; 1 papers
- GRIA1 (glutamate ionotropic receptor AMPA type subunit 1): score 0.30; CTD; 1 papers
- GRIA3 (glutamate ionotropic receptor AMPA type subunit 3): score 0.30; CTD; 1 papers
- GRIK2 (glutamate ionotropic receptor kainate type subunit 2): score 0.30; CTD; 1 papers
- PRL (prolactin): score 0.30; CTD; 2 papers
